# abnormal chromatin organization during nitrogen starvation

Organism: Schizosaccharomyces pombe
Source: PomBase single-locus phenotype annotations

A cellular process phenotype in which any process of chromatin organization is abnormal when the cell is subject to nitrogen starvation. Chromatin organization results in the specification, formation or maintenance of the physical structure of eukaryotic chromatin.

Genes whose perturbation gives this phenotype (1):
- isp6 (vacuolar serine protease Isp6): isp6delta (deletion, microscopy) PMID:16550352

Identifier: FYPO:0001282
Synonyms: abnormal chromatin organisation during nitrogen starvation; abnormal chromatin organization during nitrogen depletion; abnormal chromatin organization during nitrogen deprivation
Parent terms: is a abnormal chromatin organization
